biphenyl metabolic process
Homo sapiens, Gene Ontology annotations

The chemical reactions and pathways involving biphenyl, a toxic aromatic hydrocarbon used as a heat transfer agent, as a fungistat in packaging citrus fruits and in plant disease control. Biphenyl can be chlorinated with 1-10 chlorine molecules to form polychlorinated biphenyls (PCBs).

Identifier: GO:0018879
Synonyms: biphenyl metabolism; xenene metabolic process; xenene metabolism
Parent terms: is a benzene-containing compound metabolic process
Aspect: biological process
Evidence codes: IEA electronic annotation

Genes annotated directly (1):
- CYP4B1 (cytochrome P450 family 4 subfamily B member 1): involved in, IEA
